Organism: Xenopus tropicalis
Source: Gene Ontology annotations
Aspect: molecular function
Evidence codes: IBA biological aspect of ancestor; IEA electronic annotation; ISS sequence or structural similarity

Genes annotated directly (4):
- eef1akmt3: enables, ISS
- nsun3: enables, IEA; IBA
- tmt1a: enables, IBA
- trmt11: enables, IEA; IBA

Genes annotated directly: enables, IEA (98):
asmt, asmtl, bcdin3d, bhmt, cmtr1, cmtr2, cnnm3, coq5, dnmt1, dnmt3a, dnmt3al, dph5, eef1akmt1, eef1akmt2, fbl, ftsj1, ftsj3, hemk1, hemk2, hnmt, inmt, lcmt1, lcmt2, LOC100145493, LOC100485680,
LOC100485824, LOC100485981, LOC100491049, LOC100491215, LOC100491286, LOC100491384, LOC100491548, LOC100491890, LOC100492062, LOC100492223, LOC100492724, LOC100492889, LOC100493051, LOC100496871, LOC100497003, LOC100497161, LOC100497323, LOC100497639, LOC100497944, LOC101731924, LOC101733847, LOC101734878, LOC101735031, LOC108645503, LOC108645664,
LOC108645666, LOC116407067, LOC116412074, mepce, mett, mettl15, mettl16, mettl17, mettl18, mettl4, mettl5, mettl6, MGC75760, MGC88898, mgmt, mrm2, mrm3, mtr, nnmt, nop2, nsun2, nsun4, nsun5, nsun6, nsun7,
ntmt1, ntmt2, pnmt, pnmt.2, pnmtl, prmt5, prmt7, rrp8, samtor, slitrk6, tgs1, trdmt1, trmt10a, trmt13, trmt44, XB5771954, XB5814630, XB5821669, XB5846576, XB5846730, XB5873751, XB5945007, zcchc4

Further genes annotated to more specific terms (126):
etfbkmt, ndufaf7, suv39h1, smyd2, pemt, kmt2b, setd3, tfb1m, trmt5, kmt5b, prdm6, suv39h2, onecut2, mettl21c, ndufaf5, setd2, mettl13, smyd5, prmt6, cskmt, tarbp1, carnmt1, dcph1, kmt2c, LOC100127826,
smyd3, gamt, XB5913776, tyms, mettl2a, trmt1, prmt3, setd7, as3mt, trmt2a, smyd1, carm1l, bud23, comt, mettl23, coq3, zbtb16, eef2kmt, as3mt.2, alkbh8, gxylt1, mettl14, eef1akmt4, prmt9, nsd2,
tmt1a.2, prmt1, tfb2m, trmt10b, henmt1, LOC116406437, mettl22, trmt9bl, mettl9, carm1, comt.2, ash1l, ehmt1, setd4, trmt10c, setd6, gnmt, thumpd3, setd1a, LOC100485096, tpmt, tomt, pmt, LOC100498399, MGC147226,
trmt9b, setmar, XB5885669, trmt1l, XB5997770, mettl1, vcpkmt, emg1, XB5811292, kmt5c, fdxacb1, kmt2d, prmt2, LOC100496633, kmt5a, pcmtd1, pcmtd2, icmt, tyw2, ehmt2, mettl21a, kmt2a, setdb2, setd1b, ezh2,
dimt1, trmt61a, trmt61b, mettl21e, antkmt, LOC100493148, thumpd2, trmo, mettl1-B, nsd3, prdm2, nsd1, rnmt, dot1l, LOC100498610, setdb1, pcif1, mettl25b, camkmt, prmt8, mettl3, LOC100135405, ezh1, pcmt1, atpsckmt,
trmt2b

GO term: methyltransferase activity
Catalysis of the transfer of a methyl group to an acceptor molecule.
Identifier: GO:0008168
Parent terms: is a transferase activity, transferring one-carbon groups
Child terms with annotated genes: C-methyltransferase activity (4); N-methyltransferase activity (118); O-methyltransferase activity (24); S-methyltransferase activity (5); RNA methyltransferase activity (62); protein methyltransferase activity (82); S-adenosylmethionine-dependent methyltransferase activity (165); DNA-methyltransferase activity (5); 5,10-methylenetetrahydrofolate-dependent methyltransferase activity (1)
